Organism: Candida albicans SC5314
Source: Candida Genome Database phenotype annotations

Genes whose perturbation gives this phenotype (1):
- ENO1 (phosphopyruvate hydratase): null, heterozygous diploid, classical genetics PMID:39853121

Phenotype: resistance to chemicals: normal (1,2,3,4,6-O-pentagalloyl-glucose)
Parent terms: is a resistance to chemicals: normal
